Organism: Macaca mulatta
Source: Gene Ontology annotations
Aspect: cellular component
Evidence codes: IBA biological aspect of ancestor; IEA electronic annotation

Genes annotated directly (4):
- ARHGEF25 (Rho guanine nucleotide exchange factor 25): is active in, IBA
- KALRN (kalirin RhoGEF kinase): is active in, IBA
- NMNAT2 (nicotinamide nucleotide adenylyltransferase 2): located in, IEA
- TRIO (trio Rho guanine nucleotide exchange factor): is active in, IBA

Further genes annotated to more specific terms (119):
APC, APC2, ARAP1, ATG13, ATG14, ATM, BECN1, BECN2, C1QB, C1QC, CDH1, CDH10, CDH11, CDH12, CDH13, CDH15, CDH17, CDH18, CDH19, CDH2, CDH20, CDH22, CDH23, CDH24, CDH26,
CDH3, CDH4, CDH5, CDH6, CDH7, CDH8, CDH9, COQ2, COQ3, COQ4, COQ5, COQ6, COQ7, COQ8A, CTNNA1, CTNNA2, CTNNB1, CTNND1, DACT3, DCHS1, DNAJC25, DNAJC6, DOC2A, EMC2, EPHX4,
FGF22, GNA11, GNA12, GNA13, GNA14, GNA15, GNAI1, GNAI2, GNAI3, GNAL, GNAO1, GNAQ, GNAT1, GNAT2, GNAT3, GNAZ, GNB1, GNB2, GNB3, GNB4, GNB5, GNG10, GNG11, GNG12, GNG13,
GNG2, GNG3, GNG4, GNG5, GNG7, GNGT1, GNGT2, GPR88, GRIPAP1, GTPBP8, JAK1, JAK2, JAK3, JUP, LOC114669853, LOC694289, LOC703257, MTG2, MYD88, NOD2, NRBF2, PICALM, PIK3C3, PIK3CA, PIK3CB,
PIK3CD, PIK3CG, PIK3R1, PIK3R2, PIK3R3, PIK3R4, PIK3R5, PIK3R6, PLEKHA4, RB1CC1, RPH3A, SNAP91, SNX10, TGM3, TIRAP, TYK2, ULK1, UVRAG, ZFYVE1

GO term: extrinsic component of membrane
The component of a membrane consisting of gene products and protein complexes that are loosely bound to one of its surfaces, but not integrated into the hydrophobic region.
Identifier: GO:0019898
Synonyms: extrinsic to membrane; peripheral membrane protein
Parent terms: is a cellular anatomical structure; part of membrane
Child terms with annotated genes: phosphatidylinositol 3-kinase complex (19); extrinsic component of plasma membrane (83); extrinsic component of organelle membrane (18)
